Relations of Homo sapiens PRR32 in curated interaction databases, through Pathway Commons

PRR32 interacts with DTX2 (IntAct/BioGRID) [PMID 32296183]; EFEMP2 (IntAct/BioGRID) [PMID 32296183]; HNRNPF (IntAct/BioGRID) [PMID 32296183]; YTHDF1 (IntAct/BioGRID) [PMID 32296183].